Organism: Mus musculus
Source: miEAA, GO Annotations indirect mature

microRNAs (1):
mmu-miR-706

microRNA set: histone H4 methyltransferase activity (GO:0140939)
